aplasia of lacrimal and salivary glands
Homo sapiens, GenCC gene-disease validity submissions

Identifier: MONDO:0008397

Genes (1):
- FGF10 (fibroblast growth factor 10): supportive (autosomal dominant, Orphanet) PMID:17213838
